Organism: Rattus norvegicus
Source: miEAA, Published specific tissue mature

microRNAs (1):
rno-miR-208a-3p

microRNA set: Heart interventricular septum
